Phenotype: hyaloid artery
Species: Danio rerio
Database: ZFIN single-gene phenotypes, by affected structure or process
Description: Artery that is internal to the eye.
Identifier: ZFA:0005045
Synonyms: hyaloid arteries
Parent terms: is a artery; part of hyaloid vessel
Aspect: zebrafish anatomy

Genes whose perturbation gives this phenotype (1):
- lmo2 (LIM domain only 2 (rhombotin-like 1)): (constricted) lmo2<vu270/vu270>; s843Tg ZDB-PUB-120724-24
